Organism: Homo sapiens
Source: DisGeNET, all sources
Class: Disease or Syndrome

Score below 0.1, mostly text-mined (28):
CYP27A1, TG, AGA, GLA, NPC1, CD40, CLN3, FGG, GNS, GUSB, HEXB, IDUA, LIPA, NEU1, CTSA, PRNP, PSEN1, SI, TTR, UMOD, MGAM, OGA, ABHD5, PRKAG3, GBA2,
ABCG5, ABCG8, MANEAL

Disease: Storage disease
UMLS: C0267971
